neurodevelopmental disorder with spasticity, thin corpus callosum, and decreased brain white matter
Xenopus tropicalis, Alliance of Genome Resources disease annotations

An autosomal recessive intellectual developmental disorder characterized by mild to moderate global developmental delay, mildly to moderately impaired intellectual development, and progressive spasticity of the lower limbs with hyperreflexia that has material basis in homozygous or compound heterozygous mutations in the RPS6KC1 gene on chromosome 1q32.

Identifier: DOID:0070697
Synonyms: NEDSCW
Parent terms: is a autosomal recessive intellectual developmental disorder
Evidence codes: IEA electronic annotation

Associated genes (1):
- rps6kc1 (ribosomal protein S6 kinase, 52kDa, polypeptide 1): implicated via orthology, IEA based on RPS6KC1 (Hsa)
